# urethral obstruction

Organism: Homo sapiens
Source: Harmonizome dataset GWASdb SNP-Phenotype Associations
Set type: phenotype
Association: gene-phenotype associations by manual GWAS curation
Measurement: genetic association by data aggregation from genome-wide association and other genetic association studies

Genes (365):
HLA-DRA, IL23R, STAT4, TSBP1, LPP, ATG16L1, NOTCH4, TNXB, BLTP1, OTUD3, ATXN2, ITGAM, HLA-DPA1, ERBB3, BAG6, TAP2, MCCD1, CARINH, HLA-F-AS1, EHMT2, CLEC16A, HLA-DMB, C2, NAA25, CD58,
NKX2-3, ETS1, CTSH, HLA-DQA2, HLA-DQB2, HLA-DRB4, IL13, EVI5, TAGAP, ZGPAT, CFB, TRAF1, TNFRSF1A, TNFSF14, AHI1, TNPO3, LACC1, BTNL2, PUS10, TNIP1, HLA-DQA1, TNFAIP3, GSDMB, CEP43, MST1,
MMEL1, BACH2, GLIS3, ANKRD55, CD86, SIRPG, IL2RA, HLA-DMA, CCR6, CD69, IFIH1, PRKD2, CYP24A1, METTL1, CDSN, PSORS1C1, POU5F1, CTLA4, CBLB, STAT3, SP140, PTPN2, TNFSF15, TCF19, SLC30A7,
KIF1B, BANK1, RNF5, BRD2, NCOA5, SPRED2, PPT2, CDKAL1, ZMIZ1, STAT2, LOC100506459, ITLN1, JAZF1, INAVA, ATXN2L, AGAP2, HORMAD2, SBNO2, DHX16, ICOSLG, AGER, TIMMDC1, MALT1, CD247, CD6,
IGF2, PHRF1, DKKL1, MAPK1, ZNF767P, SKAP2, ICOS, RNASEL, HLA-DPB1, PXK, PLEK, PVT1, ARHGAP31, CD40, CLECL1, CD226, SPATA2, MPV17L2, MERTK, C6orf15, ADAD1, SLC15A2, UBASH3A, BATF, CIMAP1B,
IL7R, CTNNA3, MLANA, ZFP90, LOC100506047, SLC44A4, IL17REL, MACIR, FAM107A, HLA-F, RPS6KB1, KCNMA1, ZBTB46, MANBA, SOX5, PRRC2A, HSPA1L, WHR1, MGAT5, EPS15L1, SKIC2, HCG22, HACE1, PRKRA, SPEF2,
LOC100294145, NELFE, SAE1, AK5, SUMF1, MSH5, MPHOSPH9, MYNN, SNHG28, TMEM39A, CLSTN2, SYK, GRB10, ARHGEF10, GPC5, PVR, ZNF433, KIF21B, VAV2, TRIM31, KANK1, MUCL3, LINC01551, ASAP1, PDZRN4,
CSMD1, LEKR1, NDFIP1, DNAJB11, RAPGEF5, RPL5, RREB1, RELN, FCRL3, NRXN1, MOG, C1GALT1, ALPK2, TRIM2, EGFL6, CHST12, PLCL2, NLRP11, CARMIL1, SLC24A3, TIAM1, TOGARAM2, TLL1, PCSK5, YWHAG,
MET, AXDND1, OPCML, TG, KPNB1, IL12A, LOC100506023, NCKAP5, GPR75-ASB3, SAMD12, VTI1A, POPDC3, POU2F3, FHIT, DDX39B, IMMP2L, HSDL1, ETV6, CDH18, PCDH7, DYSF, DIPK1A, ELMO1, ERBB4, PHACTR2,
HS6ST3, TRIM10, HDAC9, SDCBP2, NXN, TBC1D4, CLDN14, RNF213, PARD3B, TNKS, SMAD3, EFNA5, APBB1IP, MCTP2, CNDP2, GRM7, DGKQ, DPPA2, PKIA, HEMK1, RBMS3, CCHCR1, MAML3, GATC, CYFIP1,
NKAIN2, ALDH1A2, EVA1A, HSD17B2, CD300A, ZNF423, NSD1, CASK, COL27A1, SLIT3, NPHS2, DENND1A, ERG, TGFBR3, LRRC4C, PSORS1C2, ANKRD26P3, GRIK1, NRG1, GALNT17, CTNND2, STX8, E2F5, MAGEB10, TNP2,
RBFOX1, TRAPPC9, ST6GALNAC3, LOC388210, CACNA2D1, CPVL, MUC22, PTCHD1-AS, CPE, KSR2, ARHGEF12, CADM2, MUC21, SYN3, ZBTB20, CRACD, CPNE4, AACS, RIN2, BABAM2, ARHGEF3, TRIM26, ASB3, APOM, DNAAF4,
A2ML1, PLXNA2, CNTN6, ROBO2, OSBP2, NCF4, IL6, EPHA6, SFSWAP, LOC158435, RPS6KA1, ARHGAP17, PPP3CA, ZFP69, IL7, RAB3B, HNRNPLL, RRP1B, ALK, ARMC9, GFI1, AGBL1, KDM4C, TSPAN16, IRAK2,
GRIK4, GIMAP1-GIMAP5, DSCAML1, NOL10, TENM4, CENPM, AGPAT1, CHODL, RSPO2, NPAS3, C1QB, SUSD3, DOCK2, SORBS2, CADPS2, FBXO32, USP8, HPGDS, DNM3, LRRK1, UNC5B, PTGER3, CTNNA2, ICAM3, PDZD2,
CDH11, TTYH2, IL12RB2, HAPLN1, COL25A1, PAK5, TAFA1, MXD1, HDGFL3, DIAPH1, CYB5B, LOC440600, KLRB1, DSCAM, STK39

Link: http://jjwanglab.org/gwasdb/gwasdb2/gwasdb2/go_trait/HP:0000796
